CPS1-IT1 (CPS1 intronic transcript 1)
Homo sapiens, LncTarD

Positively regulated targets (3):
- CASP3 (caspase 3): Lung cancer, cell proliferation(+);cell metastasis(+); PMID 27662619
- CASP9 (caspase 9): Lung cancer, cell proliferation(+);cell metastasis(+); PMID 27662619
- CPS1 (carbamoyl-phosphate synthase 1): Intrahepatic cholangiocarcinoma, cell proliferation(+);prognosis(-); PMID 26499888

Negatively regulated targets (1):
- HIF1A (hypoxia inducible factor 1 subunit alpha): Colorectal cancer, epithelial to mesenchymal transition(-);cell metastasis(-);cell autophagy(-); Hepatocellular carcinoma, epithelial to mesenchymal transition(+);cell metastasis(+); PMID 29017924, 29137263

Targets, other relation (1):
- CCN1 (cellular communication network factor 1): Melanoma, ceRNA(BRG1), cell metastasis(+); PMID 31111478
